Pick Disease of the Brain
Homo sapiens, Enrichr library DisGeNET

Set type: genes associated with a disease
Resource: https://www.disgenet.org

Genes (104):
- ADORA1 (adenosine A1 receptor)
- APOC1 (apolipoprotein C1)
- APOE (apolipoprotein E)
- APP (amyloid beta precursor protein)
- BDNF (brain derived neurotrophic factor)
- C9orf72 (C9orf72-SMCR8 complex subunit)
- CASP3 (caspase 3)
- CCNF (cyclin F)
- CDC42 (cell division cycle 42)
- CDK5 (cyclin dependent kinase 5)
- CHCHD10 (coiled-coil-helix-coiled-coil-helix domain containing 10)
- CHIT1 (chitinase 1)
- CHMP2B (charged multivesicular body protein 2B)
- CHRFAM7A (CHRNA7 (exons 5-10) and FAM7A (exons A-E) fusion)
- CHRNA4 (cholinergic receptor nicotinic alpha 4 subunit)
- CKB (creatine kinase B)
- DKK1 (dickkopf Wnt signaling pathway inhibitor 1)
- DNAH8 (dynein axonemal heavy chain 8)
- DYRK1A (dual specificity tyrosine phosphorylation regulated kinase 1A)
- EIF2AK3 (eukaryotic translation initiation factor 2 alpha kinase 3)
- F11 (coagulation factor XI)
- FBXW10 (F-box and WD repeat domain containing 10)
- FBXW10B (F-box and WD repeat domain containing 10B)
- FMNL1 (formin like 1)
- FMR1 (fragile X messenger ribonucleoprotein 1)
- FUS (FUS DNA/RNA binding protein)
- GAP43 (growth associated protein 43)
- GRN (granulin precursor)
- GSK3B (glycogen synthase kinase 3 beta)
- GULP1 (GULP PTB domain containing engulfment adaptor 1)
- HNRNPA1 (heterogeneous nuclear ribonucleoprotein A1)
- HNRNPA1P10 (heterogeneous nuclear ribonucleoprotein A1 pseudogene 10)
- HPGDS (hematopoietic prostaglandin D synthase)
- HTT (huntingtin)
- IGFALS (insulin like growth factor binding protein acid labile subunit)
- INA (internexin neuronal intermediate filament protein alpha)
- IRS1 (insulin receptor substrate 1)
- LRRK2 (leucine rich repeat kinase 2)
- MAK16 (MAK16 homolog)
- MAOA (monoamine oxidase A)
- MAP3K14 (mitogen-activated protein kinase kinase kinase 14)
- MAP4K4 (mitogen-activated protein kinase kinase kinase kinase 4)
- MAPK3 (mitogen-activated protein kinase 3)
- MAPT (microtubule associated protein tau)
- MIR659 (microRNA 659)
- MSI1 (musashi RNA binding protein 1)
- NAPG (NSF attachment protein gamma)
- NEFH (neurofilament heavy chain)
- NEFM (neurofilament medium chain)
- NELFE (negative elongation factor complex member E)
- NGF (nerve growth factor)
- NPB (neuropeptide B)
- NPC1 (NPC intracellular cholesterol transporter 1)
- NPC2 (NPC intracellular cholesterol transporter 2)
- OPTN (optineurin)
- PARK7 (Parkinsonism associated deglycase)
- PCSK1N (proprotein convertase subtilisin/kexin type 1 inhibitor)
- PDLIM5 (PDZ and LIM domain 5)
- PENK (proenkephalin)
- PFN1 (profilin 1)
- PIN1 (peptidylprolyl cis/trans isomerase, NIMA-interacting 1)
- PNO1 (partner of NOB1 homolog)
- PRDX1 (peroxiredoxin 1)
- PRDX2 (peroxiredoxin 2)
- PRDX3 (peroxiredoxin 3)
- PRDX6 (peroxiredoxin 6)
- PRKAR1B (protein kinase cAMP-dependent type I regulatory subunit beta)
- PRNP (prion protein (Kanno blood group))
- PRRX1 (paired related homeobox 1)
- PRRX2 (paired related homeobox 2)
- PSEN1 (presenilin 1)
- PSEN2 (presenilin 2)
- PTBP1 (polypyrimidine tract binding protein 1)
- PTBP2 (polypyrimidine tract binding protein 2)
- PTCH1 (patched 1)
- PTCRA (pre T cell antigen receptor alpha)
- RAB29 (RAB29, member RAS oncogene family)
- RAN (RAN, member RAS oncogene family)
- RBMS3 (RNA binding motif single stranded interacting protein 3)
- RIMS2 (regulating synaptic membrane exocytosis 2)
- RNPS1 (RNA binding protein with serine rich domain 1)
- SFPQ (splicing factor proline and glutamine rich)
- SLC25A38 (solute carrier family 25 member 38)
- SLC6A4 (solute carrier family 6 member 4)
- SMPD1 (sphingomyelin phosphodiesterase 1)
- SNCA (synuclein alpha)
- SOD1 (superoxide dismutase 1)
- SPAG8 (sperm associated antigen 8)
- SQSTM1 (sequestosome 1)
- SRRM2 (serine/arginine repetitive matrix 2)
- SRSF9 (serine and arginine rich splicing factor 9)
- ST3GAL5 (ST3 beta-galactoside alpha-2,3-sialyltransferase 5)
- STH (saitohin)
- TARDBP (TAR DNA binding protein)
- TBK1 (TANK binding kinase 1)
- TIA1 (TIA1 cytotoxic granule associated RNA binding protein)
- TMEM106B (transmembrane protein 106B)
- TNF (tumor necrosis factor)
- TREM2 (triggering receptor expressed on myeloid cells 2)
- UBB (ubiquitin B)
- UBQLN2 (ubiquilin 2)
- UNC13A (unc-13 homolog A)
- VCP (valosin containing protein)
- WASHC5 (WASH complex subunit 5)
